# Fanconi anemia

Organism: Caenorhabditis elegans
Source: Alliance of Genome Resources disease annotations
Evidence codes: IEA electronic annotation; IGI genetic interaction; IMP mutant phenotype

A congenital hypoplastic anemia characterized by progressive pancytopenia with bone marrow failure, variable congenital malformations and predisposition to develop hematological or solid tumors. It is a result of a genetic defect in a cluster of proteins responsible for DNA repair.

Associated genes (10):
- dog-1 (Helicase ATP-binding domain-containing protein): implicated, IGI PMID:18086896; IMP PMID:18086896
- drh-1 (Helicase ATP-binding domain-containing protein;RNA helicase): implicated via orthology, IEA based on MPH1 (Sce)
- drh-3 (Helicase ATP-binding domain-containing protein): implicated via orthology, IEA based on MPH1 (Sce)
- fan-1 (Fanconi-associated nuclease;Fanconi-associated nuclease 1 homolog): implicated, IMP (tm423) PMID:20603016
- fcd-2 (FANCD2): implicated, IGI PMID:18086896; IMP (tm1298) PMID:20598602 | implicated via orthology, IEA based on FANCD2 (Hsa), Fancd2 (Dme)
- fnci-1 (FANCI helical domain-containing protein): implicated via orthology, IEA based on FANCI (Hsa)
- gst-10 (Glutathione S-transferase P 10;glutathione transferase): implicated via orthology, IEA based on GSTM1 (Hsa)
- gst-23 (Glutathione S-transferase): implicated via orthology, IEA based on GSTM1 (Hsa)
- rad-51 (DNA repair protein RAD51 homolog): implicated via orthology, IEA based on rad51 (Dre)
- xpf-1 (DNA repair endonuclease XPF): implicated, IMP PMID:33440146 | implicated via orthology, IEA based on RAD1 (Sce)

Further genes annotated to more specific terms (1):
brc-1

Identifier: DOID:13636
Synonyms: Fanconi's anaemia; Fanconi's anemia; Fanconi anaemia; Fanconi anemias; Fanconi hypoplastic anemia; Fanconi pancytopenia
Parent terms: is a congenital hypoplastic anemia; is a DNA Repair-Deficiency Disorders
Child terms with annotated genes: Fanconi anemia complementation group S (1); Fanconi anemia complementation group D2 (1); Fanconi anemia complementation group R (1); Fanconi anemia complementation group I (1); Fanconi anemia complementation group Q (1); Fanconi anemia complementation group J (1)
